Transcription factor: ZNF649 (zinc finger protein 649)
Species: Homo sapiens
Database: ChEA3, ARCHS4 co-expression library
Content: the 300 genes whose expression follows the factor's most closely across public RNA-seq samples

Co-expressed genes (300):
CRIPTO, ZFP42, AASS, L1TD1, PHC1, USP44, DNMT3B, TRIM71, TERF1, SINHCAF, ABHD12B, VRTN, NANOG, LIN28A, PRDM14, APELA, SLC7A3, MSH2, C13orf42, CXADR, HHLA1, SNRPN, DPPA4, NR6A1, SALL4,
SALL2, CNMD, ZSCAN10, CD24, SEMA6A, LDHB, POLR3G, SEPHS1, IDH1, HELLS, LRRN1, NLGN4X, NASP, UGP2, VASH2, ANKRD18CP, SLC16A1, CECR2, JARID2, G3BP1, SET, SRP9, ZIC3, EIF4E, BEND3,
ENAH, IGF2BP3, WNK3, PSIP1, HDAC2, NPM1, SKIL, ZNF532, XRCC5, HMGB3, MORF4L1, FNBP1L, PAICS, LIN28B, AK4, CBX5, N4BP2, BTF3L4, RBPMS2, LRRK1, CLDN6, KLHL7, MRPL42, BNIP3P17, HNRNPA1,
ZNF286A, ZIC2, WDHD1, ADD2, TET1, TLE5, MSH6, EPHA1, PODXL, PSAT1, DNMT3A, FZD7, JADE1, ZNF121, HSP90AB1, GULP1, VSIG10, OR13C4, CAPNS1, GLB1L3, ZNF93, ACVR2B, CYP2S1, CRIPTO3, ZNF589,
ZNF614, ZNF732, BAG4, RAB5C, DNA2, NAE1, ZNF738, PTBP2, GNB2, ELOVL6, USP9X, PRKACA, SDF4, LSM12, ZNF814, NLN, ANXA11, BCAT1, POU5F1, RO60, IGF2BP1, CENPB, PPP1R9B, LRP10, FDFT1,
QSER1, ZNF826P, SRSF3, DCP2, ADH5, PHC1P1, SSB, GPC4, AKT1, ZNF462, NAA15, NUCB1, DCAF13, HLA-DPB2, ACADVL, PAFAH1B2, GRINA, MINK1, SUMO1, PIMREG, ZNF770, MTF2, ARHGDIA, RPL39L, ZIK1,
MAP7D1, GCNT2, MYH10, RAB1B, GINS1, HMGB1, TMEM167A, GABRB3, RANBP17, DNAJC5, ZNF195, CHMP4B, MVP, PPP6R1, KLHL23, CD151, ZNF253, KLK2, KDM5B, OGFR, MGAT4B, ZNF850, CHEK1, HNRNPC, MTA3,
FAM120A, MMS22L, ZNF577, GPR176, TMEM259, ANOS1, FGF13, FBRS, NREP, DNM2, TCF7L1, MOGS, LOC102724560, MAP2K2, PTPRG, NUP35, PDHB, ATP6V0C, RAN, CPSF3, TENT5B, TSPAN6, GJC1, EHBP1L1, ARID3B,
PIEZO1, SRSF6, ILF2, INPPL1, TRIM59, MAD2L1, TNFRSF1A, DLGAP5, MDN1, CTDNEP1, CLN8, PRKCSH, IRAK1, SUMO2, CIC, LRRC40, BAG6, PSMA3, TAOK2, FRAS1, SZRD1, ADAMTS19, ZNF254, UBE2V2, LARS1,
CCNG1, DPYSL2, TLN1, ZNF260, SLC2A4RG, LMF2, ZNF626, BUB1B, G2E3, SUGT1, GDI2, ZNF146, TPM3P9, NANOGP8, THRAP3, FBN3, SOX4, GLDC, SOX11, PPAT, ABHD17A, MAPKAPK2, BARD1, MYO1C, ACTN4,
P4HB, GRID2, APH1A, INF2, ESRP1, SRSF10, MRS2, CSE1L, GNB1, SLC38A10, PLP2, TLK1, TBL1XR1, SUPT16H, DNAJA2, WDTC1, ARID2, CHD7, ELF4, ADAM15, SBF1, RPS6KA4, CHPF2, CBR4, ZNF587B,
RRAS2, CPT1A, SLC39A10, SKA3, NELFB, LASP1, CCNC, TAGLN2, CCDC169, PSMB5, GIPC1, ZIC5, SLC4A2, ROR1, LAMP1, TTK, G3BP2, TMX1, ZNF43, FAM169A, ALDH7A1, PAWR, SMARCAD1, DNAJB2, SBNO2
